Organism: Mus musculus
Source: Alliance of Genome Resources disease annotations
Evidence codes: IEA electronic annotation

Associated genes (1):
- Col1a2 (collagen, type I, alpha 2): implicated via orthology, IEA based on COL1A2 (Hsa)

Disease: Ehlers-Danlos syndrome cardiac valvular type
An Ehlers-Danlos syndrome that is characterized by severe problems with heart valves and that has material basis in homozygous or compound heterozygous mutation in the COL1A2 gene on chromosome 7q21.
Identifier: DOID:0080730
Synonyms: cardiac valvular form of autosomal recessive Ehlers-Danlos syndrome; cardiac valvular form of Ehlers-Danlos syndrome; EDSCV; Ehlers-Danlos Syndrome, Arthrochalasis Type; Ehlers-Danlos syndrome, cardiac valvular form; Ehlers-Danlos syndrome, cardiac valvular form, autosomal recessive
Parent terms: is a autosomal recessive disease; is a Ehlers-Danlos syndrome
